GOBP_NEGATIVE_REGULATION_OF_VOLTAGE_GATED_CALCIUM_CHANNEL_ACTIVITY
Homo sapiens, MSigDB 2026.2.Hs, GO biological process

negative regulation of voltage-gated calcium channel activity

Exact source: GO:1901386

Members (7):
- CACNA1F (calcium voltage-gated channel subunit alpha1 F)
- CALM1 (calmodulin 1)
- CALM3 (calmodulin 3)
- CBARP (CACN subunit beta associated regulatory protein)
- CRHR1 (corticotropin releasing hormone receptor 1)
- FMR1 (fragile X messenger ribonucleoprotein 1)
- GPR35 (G protein-coupled receptor 35)
